positive regulation of chronic inflammatory response to non-antigenic stimulus
Mus musculus, Gene Ontology annotations

Any process that activates or increases the frequency, rate, or extent of a chronic inflammatory response to a non-antigenic stimulus.

Identifier: GO:0002882
Synonyms: up regulation of chronic inflammatory response to non-antigenic stimulus; up-regulation of chronic inflammatory response to non-antigenic stimulus; upregulation of chronic inflammatory response to non-antigenic stimulus
Parent terms: is a positive regulation of chronic inflammatory response; is a regulation of chronic inflammatory response to non-antigenic stimulus
Regulates: positively regulates chronic inflammatory response to non-antigenic stimulus
Aspect: biological process
Evidence codes: IMP mutant phenotype

Genes annotated directly (1):
- Adora2b (adenosine A2b receptor): acts upstream of or within, IMP PMID:16841096
